Organism: Homo sapiens
Source: Enrichr library Jensen DISEASES
Set type: genes associated with a disease
Resource: http://diseases.jensenlab.org/

Genes (126):
NEFM, GRM2, HMOX1, HTT, CHRNA4, PARP1, IL6, CHAT, CYP3A4, GRM1, SLC1A3, ERVW-1, SYN1, DECR1, DNTT, BACE1, BCL2L1, ALAD, CDK5, PI4K2A, MAP2, CABIN1, CALM3, CASP8, GRM5,
APOE, BCHE, NGF, CX3CR1, PLA2G2D, PLA2G10, PLA2G2A, NTRK2, CALM2, NGFR, MAPK3, FGF2, APP, CNR1, BDNF, PDYN, TOX, GSK3B, MAOB, SLC18A2, DDIT3, TSPO, ITIH4, GRIN2A, PNPLA6,
NOS1, CASP12, ZC3H14, CREB1, SYP, CYCS, SYCN, NEFH, FOS, DLG4, ACHE, EARS2, GAP43, GRIN2B, PRNP, CALB1, PRKN, JUN, MAPK8, NQO1, GRIN1, GDNF, MBP, HSPA5, PRND,
TNF, SLC1A2, LTA4H, GSR, CSF3, SIGLEC11, BECN1, MAP2K7, AP5B1, NFE2L2, GRIA1, AKT1, PTGS2, CALM1, XK, HTR7, MGAM, HPGDS, NTF3, CASP3, SLC1A1, GRM7, SLC6A4, SLC11A2, MAPT,
CAT, GRIN2C, CASP9, MAOA, HSPA4, IL1B, RBFOX3, DUSP26, GOLGA6L2, PPIG, AIF1, TARDBP, GRIN2D, PSEN1, CYBB, TH, ANXA5, GLUL, PTPA, PLA2G1B, TP53, GAPDH, SOD1, GFAP, S100B,
SLC6A3

Gene set: Toxic encephalopathy
